# congenital disorder of glycosylation type IIj

Organism: Rattus norvegicus
Source: Rat Genome Database disease ontology annotations
Evidence codes: ISO sequence orthology

A congenital disorder of glycosylation type II that has material basis in an autosomal recessive mutation of the COG4 gene on chromosome 16q22.1.

Genes annotated directly (1):
- Cog4 (component of oligomeric golgi complex 4): ISO from OMIM; ISO from ClinVar PMID:21185756

Identifier: DOID:0070262
Synonyms: carbohydrate deficient glycoprotein syndrome type IIj; CDG2J; CDG IIj; CDGIIj; CDG syndrome type IIj; COG4-CDG
Parent terms: is a congenital disorder of glycosylation type II; is a autosomal recessive disease
